Gene set: PMC6993408-13046 2020 1533 MOESM5 ESM.xls-01 Gene sets-XU AKT1 TARGETS 6HR AKT1
Species: Homo sapiens
Database: Enrichr library Rummagene kinases
Study: PMC6993408
Set type: gene sets mined from supplementary tables of open-access papers
Resource: https://rummagene.com/

Genes (26):
- ABI1 (abl interactor 1)
- BRCA1 (BRCA1 DNA repair associated)
- CDC5L (cell division cycle 5 like)
- ERBIN (erbb2 interacting protein)
- ERF (ETS2 repressor factor)
- HNRNPH1 (heterogeneous nuclear ribonucleoprotein H1)
- IFIH1 (interferon induced with helicase C domain 1)
- IFIT1 (interferon induced protein with tetratricopeptide repeats 1)
- IFIT1B (interferon induced protein with tetratricopeptide repeats 1B)
- IFIT3 (interferon induced protein with tetratricopeptide repeats 3)
- IFITM2 (interferon induced transmembrane protein 2)
- IFITM3 (interferon induced transmembrane protein 3)
- INHBC (inhibin subunit beta C)
- ISG15 (ISG15 ubiquitin like modifier)
- LYST (lysosomal trafficking regulator)
- MAP2K5 (mitogen-activated protein kinase kinase 5)
- MX1 (MX dynamin like GTPase 1)
- MX2 (MX dynamin like GTPase 2)
- OAS3 (2'-5'-oligoadenylate synthetase 3)
- PLSCR1 (phospholipid scramblase 1)
- PRKAR1A (protein kinase cAMP-dependent type I regulatory subunit alpha)
- SGK2 (serum/glucocorticoid regulated kinase 2)
- SOAT1 (sterol O-acyltransferase 1)
- TAT (tyrosine aminotransferase)
- TCTN2 (tectonic family member 2)
- U2AF2 (U2 small nuclear RNA auxiliary factor 2)
